Organism: Sus scrofa
Source: Gene Ontology annotations
Aspect: biological process
Evidence codes: IEA electronic annotation

Genes annotated directly (1):
- GPR183 (G protein-coupled receptor 183): involved in, IEA

Further genes annotated to more specific terms (1):
CCR2

GO term: regulation of astrocyte chemotaxis
Any process that modulates the frequency, rate or extent of astrocyte chemotaxis.
Identifier: GO:2000458
Parent terms: is a regulation of chemotaxis; is a regulation of glial cell migration
Regulates: regulates astrocyte chemotaxis
Child terms with annotated genes: positive regulation of astrocyte chemotaxis (1)
